# protein targeting to ER

Organism: Aspergillus nidulans FGSC A4
Source: Gene Ontology annotations
Aspect: biological process
Evidence codes: IBA biological aspect of ancestor; IEA electronic annotation

The process of directing proteins towards the endoplasmic reticulum (ER) using signals contained within the protein. One common mechanism uses a 16- to 30-residue signal sequence, typically located at the N-terminus of the protein and containing positively charged amino acids followed by a continuous stretch of hydrophobic residues, which directs the ribosome to the ER membrane and initiates transport of the growing polypeptide across the ER membrane.

Genes annotated directly (1):
- ANIA_06627 (Signal recognition particle receptor subunit alpha): involved in, IBA; IEA

Genes annotated directly: involved in, IBA (4):
ANIA_01525, ANIA_05819, ANIA_09460, ANIA_11133

Genes annotated directly: involved in, IEA (5):
- ANIA_02731 (type I HSP40 co-chaperone YDJ1)
- ANIA_07047 (protein-degrading AAA family ATPase MSP1)
- ANIA_08040 (PHO88 family protein)
- ANIA_08246 (signal recognition protein srpA)
- sec11 (signal peptidase complex catalytic subunit SEC11)

Further genes annotated to more specific terms (14):
- ANIA_00068 (SRP9/SRP21 family protein)
- ANIA_01442 (Sec63 complex subunit SEC66)
- ANIA_06269 (Sec62 family protein translocation protein)
- ANIA_00643 (RNA-binding signal recognition particle subunit SEC65)
- ANIA_04043 (signal recognition particle subunit SRP68)
- hsp70 (molecular chaperone Hsp70)
- ANIA_00834 (protein-transporting protein SEC63)
- ANIA_04580 (signal recognition particle 14 kDa protein)
- ANIA_07721 (translocon subunit SEC61)
- get3
- ANIA_04589 (translocon subunit SSS1)
- ANIA_00417 (protein sec61)
- ANIA_02014 (signal recognition particle subunit SRP72)
- ANIA_01282 (putative Hsc70 cochaperone (SGT))

Identifier: GO:0045047
Synonyms: protein targeting to endoplasmic reticulum; protein-endoplasmic reticulum targeting; protein-ER targeting
Parent terms: is a protein targeting; is a establishment of protein localization to endoplasmic reticulum
Child terms with annotated genes: SRP-dependent cotranslational protein targeting to membrane (11); post-translational protein targeting to endoplasmic reticulum membrane (8)
